PMC3470785-NIHMS377161-supplement-14.pdf-542-MESP2 MESP2
Homo sapiens, Enrichr library Rummagene transcription factors

Study: PMC3470785
Set type: gene sets mined from supplementary tables of open-access papers
Resource: https://rummagene.com/

Genes (14):
BICD1, DHX30, HHIP, HIF3A, IGSF3, ITFG1, MYLK4, MYRFL, NMNAT2, PRNP, RASGRF2, RPAIN, SIM1, VCPIP1
